# LRRC8B

Organism: Homo sapiens
Source: Enrichr library BioPlex 2017
Set type: proteins that physically interact with the named protein or belong to its complex
Resource: http://bioplex.hms.harvard.edu/

Genes (20):
- LRRC8A (leucine rich repeat containing 8 VRAC subunit A)
- TMEM164 (transmembrane protein 164)
- RHBDD3 (rhomboid domain containing 3)
- LMBR1 (limb development membrane protein 1)
- TMEM179B (transmembrane protein 179B)
- ABCB9 (ATP binding cassette subfamily B member 9)
- SLC44A1 (solute carrier family 44 member 1)
- SUGT1 (SGT1 assembly cochaperone of MIS12 kinetochore complex)
- LRRC8E (leucine rich repeat containing 8 VRAC subunit E)
- CHPT1 (choline phosphotransferase 1)
- TM2D3 (TM2 domain containing 3)
- ANO6 (anoctamin 6)
- LRRC8D (leucine rich repeat containing 8 VRAC subunit D)
- SLC25A17 (solute carrier family 25 member 17)
- LRRC8C (leucine rich repeat containing 8 VRAC subunit C)
- GP1BB (glycoprotein Ib platelet subunit beta)
- ADCK2 (aarF domain containing kinase 2)
- ATP2A3 (ATPase sarcoplasmic/endoplasmic reticulum Ca2+ transporting 3)
- TSPAN3 (tetraspanin 3)
- PDE3B (phosphodiesterase 3B)
